Organism: Escherichia coli K-12
Source: Gene Ontology annotations
Aspect: molecular function
Evidence codes: IBA biological aspect of ancestor; IDA direct assay; IMP mutant phenotype

Genes annotated directly (2):
- dctA (C4 dicarboxylate/orotate:H(+) symporter): enables, IMP PMID:4346810; IBA
- dauA (aerobic C4-dicarboxylate transporter DauA): enables, IDA PMID:23278959

Further genes annotated to more specific terms (3):
- dcuA (C4-dicarboxylate transporter DcuA)
- dcuC (anaerobic C4-dicarboxylate transporter DcuC)
- dcuB (anaerobic C4-dicarboxylate transporter DcuB)

GO term: fumarate transmembrane transporter activity
Enables the transfer of fumarate from one side of a membrane to the other. Fumarate is a key intermediate in metabolism and is formed in the TCA cycle from succinate and converted into malate.
Identifier: GO:0015138
Parent terms: is a C4-dicarboxylate transmembrane transporter activity
Child terms with annotated genes: succinate:fumarate antiporter activity (3)
